Organism: Mus musculus
Source: miEAA, miRBase Seed family mature

microRNAs (1):
mmu-miR-7085-3p

microRNA set: AGCUGGC
